Organism: Rattus norvegicus
Source: miEAA, GO Annotations indirect mature

microRNAs (26):
- rno-miR-101a-3p
- rno-miR-124-3p
- rno-miR-132-3p
- rno-miR-135a-5p
- rno-miR-146a-5p
- rno-miR-146b-5p
- rno-miR-17-5p
- rno-miR-181a-5p
- rno-miR-181c-5p
- rno-miR-18a-5p
- rno-miR-199a-5p
- rno-miR-200a-3p
- rno-miR-214-3p
- rno-miR-218a-5p
- rno-miR-25-3p
- rno-miR-27a-3p
- rno-miR-27b-3p
- rno-miR-290
- rno-miR-29b-3p
- rno-miR-34a-3p
- rno-miR-34a-5p
- rno-miR-503-5p
- rno-miR-7a-5p
- rno-miR-92b-3p
- rno-miR-98-5p
- rno-miR-9a-5p

microRNA set: gene expression (GO:0010467)
